Set: JVM2 HAEMATOPOIETIC AND LYMPHOID TISSUE
Species: Homo sapiens
Database: Enrichr library Cancer Cell Line Encyclopedia
Set type: genes highly expressed in a cancer cell line relative to other lines
Resource: https://portals.broadinstitute.org/ccle/home

Genes (374):
TM2D3, SERPINB10, INPP4A, MYOC, HUWE1, FBXW7, IGHD, TNFRSF9, PPP1R16B, CCDC50, KDM4B, TRAJ41, MFN1, ANKRD44, SLAMF7, COLEC10, PLEKHO2, FGR, PDE10A, RNF4, DNAJC14, CD52, CCR7, SLAMF1, MIR4500HG,
LOC100506258, HLA-DOA, PTPN22, LSS, BCL2A1, IL2RA, PIKFYVE, P2RY10, SEPTIN1, LINC03040, MKNK2, CD79A, NR4A3, STAT2, USP35, CCDC32, POPDC2, RASGRP3, BTLA, LOC283663, ZNF460, SOCS1, SERPINB9, ENTPD1, KRTAP17-1,
POU2F2, HLA-DRB6, MCOLN2, TIGIT, VASH2, PLEK, KIF3A, MROCKI, MAPK8, MAP4K1, CCL5, CSF2RB, LOC100505564, TNFSF14, BAZ2A, STAG3, UNC13C, ZNF267, GPR55, STK4, APOL3, CBX7, ARID5A, AFTPH, UPB1,
CACNB4, PDCD1LG2, BTN3A1, CALHM1, SNX29, EVC2, CD74, ZNF341, LSP1, MAP3K8, IKZF2, MOB3A, LOC100505500, REL, NLRP1, IPCEF1, TCF7, DNASE1L3, LOC284551, LYLDT1, CD82, SIAH2, HCST, RAPGEF1, ATF5,
GPR174, TMEM235, IFNB1, PPM1A, ILDR1, IFI44L, XK, GBP5, CLEC2D, CD22, HLA-DOB, RUBCN, CD37, CHI3L2, ZC3H7A, STAT5A, HCG26, EGR3, RASGRP1, LOC100506502, HLA-DPB1, TMEM277P, LOC100506762, CD19, KRTAP9-3,
CD40, IL23A, DHX58, SLAMF6, CD226, LOC100288198, IGHV3-9, SPIC, FCMR, CCDC30, HLA-DQB1, LOC100506476, CETP, IRF5, PRL, PPTC7, CYP2C19, LRRK2, KLHL6, ZMAT3, IGKC, CD244, ZC3H12D, CYBB, LNX1,
NFKBID, ARHGAP9, EBI3, BLNK, KCNN3, GPSM3, BCL2, CYTIP, FMNL3, MYO1G, PARP15, TFEB, TNFRSF13C, RGS1, ADPRH, IL12B, FCRLA, CCR9, LOC90499, LY9, DUSP2, SLC15A3, PLA1A, DDHD1, XCL1,
UVSSA, LOC145845, GVINP1, TYMP, GUSBP11, CALCRL, MIR155HG, LOC100131733, SPAG5-AS1, LOC728175, GIMAP4, HYAL4, ATP6AP1L, ZFAT, NCOA3, HVCN1, CLDN14, ATP1B2, HCG22, CXCR5, INPP5B, FEZ1, PLEKHG7, IKZF3, IL4I1,
PKHD1L1, CD48, CD69, IGFLR1, CYTH1, PATL2, ITGB7, GPR132, CCL22, KL, CLECL1, LOC100506030, TNFRSF14, SP4, LINC00588, GPR65, LOC400958, IFNG, NAPSB, NAALADL1, ANGPTL6, LOC100128993, RORA, PAK1, SNX4,
PTK2B, KIR2DL4, NT5DC4, BLK, LILRP2, SIDT1, LINC00158, SPIB, LAMP3, PIK3R5, NCR3, RBM19, DOT1L, DENND3, IGLV2-14, MED26, GBA3, SAMD12, IRAK2, GNG8, NEURL3, B3GNT2, SIRPG, KLK1, THEMIS2,
TRIM69, PRKCB, MAP4K2, IGHM, POU2AF1, FCGR2B, WDR91, ALPK1, UTS2, TNFRSF13B, UTS2B, TBX21, CTC1, SAMSN1, MNDA, TNFRSF8, CD27, SNX11, LILRB4, CYTH4, AAA1, LINC00029, NFKBIE, CYLD, BHLHE22,
PYHIN1, JAKMIP1, PAOX, CYS1, MMAA, TLR7, XRN1, ITGAL, ADORA2A, MIR99AHG, C20orf204, KLF8, TMEM140, NCF2, DUSP16, CES5A, MIR29C, VNN2, ZBTB32, SEMA7A, FSTL5, ISCU, SERPINB9P1, RHOG, NCALD,
CAPN8, JAK3, LOC100505746, CFLAR, GPATCH2L, PNOC, ARHGAP31, LRCH1, GPR84, CD300A, SKAP1, EOMES, LOC285972, PRDM2, AQP9, SNN, IL2RB, PIGR, PIK3R6, PRF1, TSPAN33, PRDM1, LOC100049716, GCSAM, GBP4,
MS4A1, TNFRSF17, ANO3, SP140, SH3BP2, IRF2, IZUMO4, EHD1, USP12, CXCR3, STX11, LAIR2, ASB2, TLR5, ILRUN, LOC100507006, CD80, GPR15, CIMAP1B, TLK1, IFNA2, SMAP2, DNAAF1, THEMIS, CD274,
LOC158572, TNFSF9, UNC119, IL21R, STAC3, LINC01588, CD86, TRAF1, TNF, MSL3, CYRIA, ITGAX, EGOT, EGR2, IRF4, IGHV3-23, LTA, TRAC, FCER2, ADARB2, LILRB1, TNIP2, NFKB2, CCL4
